Transcription factor: ATF6B (activating transcription factor 6 beta)
Species: Homo sapiens
Database: ChEA3 tissue library, all tissues
Content: genes co-expressed with the factor in samples of this tissue

Co-expressed genes (300):
GATD1, RP11-331G2.6, PEX26, ZNF506, ARMC10, KPNA5, CNKSR3, RPS6KA5, HERC2P8, L2HGDH, C15orf40, OPHN1, OR7E94P, ORC6, HERC2P5, TBC1D8B, SLC35E3, RASGRP3, OR1X1P, C5AR2, GEMIN6, NMNAT1, CHST12, EIF3KP3, EBPL,
MGC2752, ICOSLG, RPSAP66, ZNF445, ORAI2, BTBD9, AC074019.2, ZNF556, PCSK7, RP11-153I24.5, ZBTB8A, FAM110D, AP1M1, THEM4, SDHC, TYK2, ETF1P2, ZNF70, DNM2, TSLIG3C, SLC9A4, ZNF726, ABCC9, CFLAR, HSPE1P10,
CD151, CDHR4, EPN1, SYMPK, IHO1, LRCH4, OPA3, ARHGAP27, CA5A, SCIMP, MED15P9, ZNF554, SLC28A2, TRUB2, ORC4, RP11-10G12.2, PSD4, NCALD, STAT6, SCAMP4, EML3, TMEM145, LRRC57, CYB561A3, UNC13D,
LAIR1, LTBR, MPV17L, GRK2, AGO3, STK11, RP11-424C20.2, LY6G5B, MAN2B2, COL28A1, KCNJ15, GHSR, TRIM56, SLC12A9, ARHGEF1, GALNS, CCDC88B, FAM221A, TMEM192, ANKLE2, TSPAN14, GNAI2, DISP2, MGRN1, GAK,
SYTL1, ING5, XKR9, CLN3, NEK9, SIDT2, TNRC18, MOB3A, PLEKHM1P1, TSPAN10, TGFB1, NBEAL2, LRP10, ARHGAP4, RP11-390M11.1, DDX51, STAP2, PIDD1, RP11-270M14.1, TEP1, MIGA2, ZNF793, ACBD7, INSC, FBRS,
FMNL1, H2BC26, CTDSP1, EGFL8, MED25, ANKRD13D, FTLP10, LENG8, SPC25, TCIRG1, SUN2, LRRN4CL, TMEM127, GGA1, CSK, MLLT6, CAPS, ZSWIM8, MAN2C1, MAP3K11, DENND4B, FAR2P3, WAS, ABCA7, OLA1P2,
CC2D1A, XXBAC-BCX105G6.12, RP5-1000K24.2, MAN2B1, CLCN7, SH3BP1, ZBTB25, RP11-626I20.1, CCNB3P1, TMC6, ADCY7, MYO9B, ZNF788P, RP11-566K19.12, CORO7, NOP53, EHBP1L1, PLCB2, SEMA4C, ATP2A3, CDKL5, SPN, PSPN, ZNF283, JMJD7-PLA2G4B,
PPP6R1, FLT3LG, FCAR, HMGN2P18, PPM1F, PKN1, ARHGAP45, PIK3CD, DAPK2, TECPR1, ELF4, PRKAB1, KAT7, ARAP1, TMEM259, C4orf36, SPINK9, AP4S1, PARP10, ANAPC2, SLC25A30, ZDHHC24, COQ6, SBF2, METTL2B,
SLC24A4, BCAS4, KMT2B, LTK, ATG16L2, ZNF716, MR1, CRTC2, KLHL36, BDH1, TRAPPC14, FGD2, STXBP2, CCM2, TNFRSF14, SIPA1, RXRB, PLEKHM1, RAB5C, UNC93B1, VAV1, CIC, SPACA6, SIN3B, RP11-2I17.1,
NEK5, CMB9-22P13.1, AKNA, ZMIZ2, ADAM8, ANXA11, SLC11A1, GTF2IRD2, ZNF865, MED15, MOGS, MGAT1, CAMK1D, DPP7, PACS1, IL17RA, PBX2, OGFR, FRMPD1, HEMK1, LILRA5, GMIP, GNB2, MRI1, RPL23AP87,
ZBTB8B, MVP, TNK2, NRROS, PRKCD, OR4F17, STMND1, BNIP3P37, BAG6, AC010886.2, CORO1A, SPIRE2, NPFFR1, ARRB2, HDAC10, ATXN2L, TBC1D30, HLA-A, EFHD2, ZNF90P3, TTLL3, ARHGAP30, ZKSCAN3, WDR45, EFCAB11,
INPPL1, MLXIP, GPSM3, IRF3, WDR81, RND1, NCKAP1L, ADGRE5, RIN3, DCAF15, SHKBP1, GOSR1, HAP1, TAF1C, KIN, AC005154.8, PLXNA3, LRRC25, PITPNM1, ZNF785, HLA-B, AL354828.2, PLA2G6, RUSF1, HDAC7
